# riboflavin transport

Organism: Candida albicans SC5314
Source: Gene Ontology annotations
Aspect: biological process
Evidence codes: IBA biological aspect of ancestor; IGI genetic interaction; IMP mutant phenotype

The directed movement of riboflavin into, out of or within a cell, or between cells, by means of some agent such as a transporter or pore. Riboflavin (vitamin B2) is a water-soluble B-complex vitamin, converted in the cell to FMN and FAD, cofactors required for the function of flavoproteins.

Genes annotated directly (2):
- RUT1: acts upstream of or within, IGI PMID:39404356
- SEF1 (Sef1p): acts upstream of or within, IMP PMID:40543588

Genes annotated directly: involved in, IBA (4):
CAALFM_C202580WA, CAALFM_C603540WA, CAALFM_C106510CA, CAALFM_C402510WA

Identifier: GO:0032218
Parent terms: is a vitamin transport; is a nitrogen compound transport
